Organism: Homo sapiens
Source: Alliance of Genome Resources disease annotations
Evidence codes: IAGP association of genotype and phenotype

Associated genes (1):
- SYN1 (synapsin I): implicated, IAGP

Disease: X-linked epilepsy with variable learning disabilities and behavior disorders
An epilepsy characterized by epilepsy with variable learning disabilities and behavioral disorders in some patients that has material basis in heterozygous or hemizygous mutation in the SYN1 gene on chromosome Xp11.3-p11.2.
Identifier: DOID:0112122
Synonyms: EPILX; EPILX1; X-linked bathing epilepsy; X-linked epilepsy 1 with variable learning disabilities and behavior disorders; X-linked epilepsy-learning disabilities-behavior disorders syndrome; X-linked epilepsy with reflex bathing seizures
Parent terms: is a Epilepsy, X-linked, with or without impaired intellectual development and dysmorphic features
